Disease: spermatogenic failure 43
Species: Homo sapiens
Database: Rat Genome Database disease ontology annotations
Description: A spermatogenic failure characterized by multiple morphologic abnormalities of the flagella resulting in absence of forward motility in spermatozoa and infertility that has material basis in homozygous or compound heterozygous mutation in the SPEF2 gene on chromosome 5p13.2.
Identifier: DOID:0111917
Synonyms: SPEF2-RELATED CONDITION; SPGF43
Parent terms: is a autosomal recessive disease; is a spermatogenic failure
Evidence codes: IAGP association of genotype and phenotype

Genes annotated directly (1):
- SPEF2 (sperm flagellar and cilia associated 2): IAGP from ClinVar; IAGP from OMIM; IAGP from ClinVar PMID:24033266; 1 more
